# Acute inflammatory demyelinating polyradiculoneuropathy

Organism: Homo sapiens
Source: Orphanet rare diseases and associated genes

A rare inflammatory neuropathy belonging to the clinical spectrum of Guillain-Barré syndrome (GBS).

Associated genes (1):
- PMP22 (peripheral myelin protein 22): major susceptibility factor, PMID:12439896

Identifier: ORPHA:98916
Parent terms: is a Guillain-Barré syndrome
